Organism: Mus musculus
Source: Mouse Genome Informatics, Mammalian Phenotype annotations of single-gene genotypes

Genes whose perturbation gives this phenotype (5):
- Ahcyl1 (S-adenosylhomocysteine hydrolase-like 1): Ahcyl1<tm1.1Smua>/Ahcyl1<tm1.1Smua> PMID:23542070
- Ccpg1 (cell cycle progression 1): Ccpg1<tm1a(EUCOMM)Hmgu>/Ccpg1<tm1a(EUCOMM)Hmgu> PMID:29290589
- Cd36 (CD36 molecule): Cd36<tm1Mfe>/Cd36<tm1Mfe> PMID:16276419
- Sec23b (SEC23 homolog B, COPII coat complex component): Sec23b<Gt(AD0407)Wtsi>/Sec23b<Gt(AD0407)Wtsi> PMID:22745161
- Slc8a1 (solute carrier family 8 (sodium/calcium exchanger), member 1): Slc8a1<tm1Herc>/Slc8a1<+> PMID:21659499

Further genes annotated to more specific terms (5):
Ubr1, Bhlha15, Pdx1, Eif2ak3, Serpini2

Phenotype: abnormal exocrine pancreas physiology
any functional anomaly of the acinar gland portion of the pancreas that secretes digestive enzymes
Identifier: MP:0010148
Parent terms: is a abnormal digestive system physiology; is a abnormal pancreas physiology; is a abnormal exocrine gland physiology
Child terms with annotated genes: exocrine pancreatic insufficiency (5); abnormal pancreatic acinar cell physiology (2)
